extrinsic component of postsynaptic density membrane
Homo sapiens, SynGO

GO term: GO:0099147

Annotated genes (7):
- SCRIB (scribble planar cell polarity protein): PMID 25310985 (intacttissue, nonneuron, em, ip, y2h, overexpression, antibody)
- DGKI (diacylglycerol kinase iota): PMID 21119615 (intacttissue, em, wb, generic, antibody)
- RNF10 (ring finger protein 10): PMID 26977767 (intacttissue, cultneuron, nonneuron, confocal, wb, generic, ip, y2h, overexpression, antibody)
- DGKB (diacylglycerol kinase beta): PMID 19087171 (intacttissue, em, wb, generic, antibody)
- TIAM1 (TIAM Rac1 associated GEF 1): PMID 15721239 (intacttissue, em, antibody)
- CNKSR2 (connector enhancer of kinase suppressor of Ras 2): PMID 10207009 (intacttissue, cultneuron, nonneuron, wffluo, wb, generic, ip, y2h, antibody); PMID 10207009 (cultneuron, nonneuron, confocal, wb, generic, ip, y2h, overexpression, antibody)
- AKAP9 (A-kinase anchoring protein 9): PMID 9482789 (intacttissue, confocal, wb, generic, y2h, antibody)
